Organism: Homo sapiens
Source: GTRD 20.06 (part 4 of 13)
Method: at least one ChIP-seq meta-cluster of the factor in the promoter, -1000 to +100 bp from the transcription start site

Bound genes, continued:
DRD3, DRD4, DRD5, DRG1, DRG2, DRGX, DRICH1, DROSHA, DRP2, DSC1, DSC2, DSC3, DSCAM, DSCAM-AS1, DSCAML1, DSCC1, DSCR4, DSCR8, DSCR9, DSE, DSEL, DSEL-AS1, DSG1-AS1, DSG2, DSN1,
DSP, DSP-AS1, DST, DSTN, DSTNP3, DSTYK, DTD1, DTD2, DTHD1, DTL, DTNA, DTNA-AS1, DTNB, DTNBP1, DTWD1, DTWD2, DTX1, DTX2, DTX2P1-UPK3BP1-PMS2P11, DTX3, DTX3L, DTX4, DTYMK, DUBR, DUOX1,
DUOX2, DUOXA1, DUOXA2, DUS1L, DUS2, DUS3L, DUS4L, DUSP1, DUSP10, DUSP11, DUSP12, DUSP13B, DUSP14, DUSP15, DUSP16, DUSP18, DUSP19, DUSP2, DUSP21, DUSP22, DUSP23, DUSP26, DUSP28, DUSP29, DUSP3,
DUSP4, DUSP5, DUSP6, DUSP7, DUSP8, DUSP9, DUT, DUT-AS1, DUTP3, DUX4, DUX4L18, DUX4L28, DUX4L37, DVL1, DVL2, DVL3, DXO, DYDC1, DYM, DYM-AS1, DYNAP, DYNC1H1, DYNC1I1, DYNC1I2, DYNC1LI1,
DYNC1LI2, DYNC1LI2-DT, DYNC2H1, DYNC2I1, DYNC2I2, DYNC2LI1, DYNLL1, DYNLL2, DYNLL2-DT, DYNLRB1, DYNLRB2, DYNLT1, DYNLT2, DYNLT2B, DYNLT3, DYNLT4, DYNLT5, DYRK1A, DYRK1B, DYRK2, DYRK3, DYRK3-AS1, DYRK4, DYSF, DZANK1,
DZIP1, DZIP1L, DZIP3, E2F1, E2F2, E2F3, E2F4, E2F5, E2F6, E2F7, E2F8, E4F1, EAF1, EAF2, EAPP, EARS2, EBAG9, EBF1, EBF2, EBF3, EBF4, EBI3, EBLN2, EBLN3P, EBNA1BP2,
EBP, EBPL, ECD, ECE1, ECE1-AS1, ECE2, ECEL1, ECEL1P2, ECH1, ECHDC1, ECHDC2, ECHDC3, ECHS1, ECI1, ECI1-AS1, ECI2, ECI2-DT, ECM1, ECM2, ECPAS, ECRG4, ECSCR, ECSIT, ECT2, ECT2L,
EDA, EDA2R, EDAR, EDARADD, EDC3, EDC4, EDDM13, EDEM1, EDEM2, EDEM3, EDF1, EDIL3, EDIL3-DT, EDN1, EDN2, EDN3, EDNRA, EDNRB, EDRF1, EDRF1-DT, EEA1, EED, EEF1A1, EEF1A1P19, EEF1A1P23,
EEF1A1P24, EEF1A1P25, EEF1A1P28, EEF1A1P35, EEF1A1P45, EEF1A2, EEF1AKMT1, EEF1AKMT2, EEF1AKMT3, EEF1B2, EEF1B2P2, EEF1B2P6, EEF1D, EEF1DP5, EEF1E1, EEF1G, EEF1GP3, EEF2, EEF2K, EEF2KMT, EEFSEC, EEIG1, EEIG2, EEPD1, EFCAB10,
EFCAB11, EFCAB12, EFCAB13, EFCAB14, EFCAB14-AS1, EFCAB3, EFCAB5, EFCAB6, EFCAB6-DT, EFCAB7, EFCAB8, EFCAB9, EFCC1, EFEMP1, EFEMP2, EFHB, EFHC1, EFHC2, EFHD1, EFHD2, EFL1, EFNA1, EFNA2, EFNA3, EFNA4,
EFNA4-EFNA3, EFNA5, EFNB1, EFNB2, EFNB3, EFR3A, EFR3B, EFS, EFTUD2, EGF, EGFL7, EGFL8, EGFLAM, EGFLAM-AS1, EGFLAM-AS2, EGFLAM-AS5, EGFR, EGFR-AS1, EGILA, EGLN1, EGLN2, EGLN3, EGOT, EGR1, EGR2,
EGR3, EGR4, EHBP1, EHBP1-AS1, EHBP1L1, EHD1, EHD2, EHD3, EHD4, EHD4-AS1, EHF, EHHADH, EHHADH-AS1, EHMT1, EHMT2, EI24, EID1, EID2, EID2B, EID3, EIF1, EIF1AD, EIF1AX, EIF1AXP2, EIF1AY,
EIF1B, EIF1P4, EIF1P5, EIF2A, EIF2AK1, EIF2AK1P1, EIF2AK2, EIF2AK3, EIF2AK3-DT, EIF2AK4, EIF2B1, EIF2B2, EIF2B3, EIF2B4, EIF2B5, EIF2D, EIF2S1, EIF2S2, EIF2S3, EIF2S3P1, EIF3A, EIF3B, EIF3D, EIF3E, EIF3F,
EIF3G, EIF3H, EIF3I, EIF3J, EIF3J-DT, EIF3K, EIF3KP1, EIF3L, EIF3LP3, EIF3M, EIF4A1, EIF4A2, EIF4A3, EIF4B, EIF4BP4, EIF4BP5, EIF4BP8, EIF4E, EIF4E1B, EIF4E2, EIF4E3, EIF4EBP1, EIF4EBP2, EIF4EBP3, EIF4ENIF1,
EIF4EP4, EIF4G1, EIF4G2, EIF4G3, EIF4H, EIF5, EIF5A, EIF5A2, EIF5B, EIF6, EIPR1, ELAC1, ELAC2, ELANE, ELAPOR1, ELAPOR2, ELAVL1, ELAVL2, ELAVL3, ELAVL4, ELAVL4-AS1, ELF1, ELF2, ELF3, ELF4,
ELF5, ELFN1-AS1, ELFN2, ELK1, ELK2AP, ELK3, ELK4, ELL, ELL2, ELL3, ELMO1, ELMO2, ELMO3, ELMOD1, ELMOD2, ELMOD3, ELN, ELN-AS1, ELOA, ELOA-AS1, ELOA2, ELOB, ELOBP3, ELOC, ELOCP18,
ELOCP31, ELOF1, ELOVL1, ELOVL2, ELOVL2-AS1, ELOVL3, ELOVL4, ELOVL5, ELOVL6, ELOVL7, ELP1, ELP2, ELP3, ELP4, ELP4-AS1, ELP5, ELP6, ELSPBP1, EMB, EMBP1, EMC1, EMC1-AS1, EMC10, EMC2, EMC3,
EMC4, EMC6, EMC7, EMC8, EMC9, EMCN, EMD, EME1, EME2, EMG1, EMG1-1, EMID1, EMILIN1, EMILIN2, EMILIN3, EML1, EML2, EML2-AS1, EML3, EML4, EML4-AS1, EML5, EML6, EMP1, EMP2,
EMP3, EMSY, EMSY-DT, EMX1, EMX2, EMX2OS, EN1, EN2, EN2-DT, ENAH, ENAHP1, ENC1, ENDOD1, ENDOG, ENDOU, ENDOV, ENG, ENGASE, ENHO, ENKD1, ENKUR, ENO1, ENO1-AS1, ENO1P1, ENO1P3,
ENO2, ENO3, ENO4, ENOPH1, ENOSF1, ENOX1, ENOX2, ENPEP, ENPP1, ENPP2, ENPP3, ENPP4, ENPP5, ENPP6, ENPP7P8, ENSA, ENSG00000004866, ENSG00000063587, ENSG00000064489, ENSG00000100101, ENSG00000103472, ENSG00000105694, ENSG00000105793, ENSG00000105889, ENSG00000105988,
ENSG00000106540, ENSG00000108516, ENSG00000111671, ENSG00000111780, ENSG00000111850, ENSG00000112541, ENSG00000115239, ENSG00000116957, ENSG00000118903, ENSG00000118976, ENSG00000119812, ENSG00000120341, ENSG00000120709, ENSG00000122043, ENSG00000124224, ENSG00000124593, ENSG00000125385, ENSG00000125514, ENSG00000125695, ENSG00000125899, ENSG00000126861, ENSG00000128438, ENSG00000130703, ENSG00000131982, ENSG00000132204,
ENSG00000132832, ENSG00000133808, ENSG00000133961, ENSG00000136315, ENSG00000137843, ENSG00000139323, ENSG00000140650, ENSG00000141858, ENSG00000141979, ENSG00000142539, ENSG00000144455, ENSG00000144785, ENSG00000145075, ENSG00000145391, ENSG00000145979, ENSG00000146147, ENSG00000146521, ENSG00000148362, ENSG00000149557, ENSG00000150526, ENSG00000151067, ENSG00000151327, ENSG00000151611, ENSG00000152926, ENSG00000154874,
ENSG00000156273, ENSG00000157021, ENSG00000157306, ENSG00000158169, ENSG00000158747, ENSG00000159216, ENSG00000159239, ENSG00000159247, ENSG00000159712, ENSG00000162840, ENSG00000163156, ENSG00000163602, ENSG00000164053, ENSG00000164393, ENSG00000164616, ENSG00000165121, ENSG00000166104, ENSG00000166272, ENSG00000166848, ENSG00000167459, ENSG00000167774, ENSG00000167807, ENSG00000168630, ENSG00000168746, ENSG00000168852,
ENSG00000169075, ENSG00000169084, ENSG00000169093, ENSG00000170089, ENSG00000170919, ENSG00000171570, ENSG00000171714, ENSG00000172014, ENSG00000172974, ENSG00000173366, ENSG00000173867, ENSG00000174325, ENSG00000174403, ENSG00000174840, ENSG00000175170, ENSG00000175604, ENSG00000175741, ENSG00000175779, ENSG00000175841, ENSG00000176043, ENSG00000176124, ENSG00000176222, ENSG00000176510, ENSG00000176654, ENSG00000176659,
ENSG00000176700, ENSG00000176752, ENSG00000176882, ENSG00000176912, ENSG00000176933, ENSG00000176970, ENSG00000176998, ENSG00000177337, ENSG00000177418, ENSG00000177738, ENSG00000177822, ENSG00000178082, ENSG00000178457, ENSG00000178636, ENSG00000178734, ENSG00000178836, ENSG00000178882, ENSG00000179038, ENSG00000179082, ENSG00000179101, ENSG00000179141, ENSG00000179277, ENSG00000179342, ENSG00000179362, ENSG00000179420,
ENSG00000179899, ENSG00000180015, ENSG00000180071, ENSG00000180105, ENSG00000180172, ENSG00000180385, ENSG00000180389, ENSG00000180610, ENSG00000180803, ENSG00000180867, ENSG00000181135, ENSG00000181222, ENSG00000181227, ENSG00000181355, ENSG00000181705, ENSG00000181741, ENSG00000182057, ENSG00000182109, ENSG00000182257, ENSG00000182621, ENSG00000182814, ENSG00000182912, ENSG00000183148, ENSG00000183308, ENSG00000183514,
ENSG00000183586, ENSG00000183674, ENSG00000183929, ENSG00000184012, ENSG00000184068, ENSG00000184220, ENSG00000184414, ENSG00000184523, ENSG00000184906, ENSG00000185041, ENSG00000185168, ENSG00000185641, ENSG00000185960, ENSG00000186047, ENSG00000186152, ENSG00000186184, ENSG00000186301, ENSG00000186369, ENSG00000186448, ENSG00000186493, ENSG00000186543, ENSG00000186854, ENSG00000186940, ENSG00000187172, ENSG00000187534,
ENSG00000187695, ENSG00000187988, ENSG00000188002, ENSG00000188086, ENSG00000188185, ENSG00000188223, ENSG00000188280, ENSG00000188365, ENSG00000188459, ENSG00000188477, ENSG00000188707, ENSG00000188828, ENSG00000188850, ENSG00000189295, ENSG00000196085, ENSG00000196096, ENSG00000196114, ENSG00000196266, ENSG00000196295, ENSG00000196301, ENSG00000196605, ENSG00000196656, ENSG00000196741, ENSG00000196826, ENSG00000196933,
ENSG00000196951, ENSG00000197099, ENSG00000197182, ENSG00000197445, ENSG00000197536, ENSG00000197582, ENSG00000197692, ENSG00000197912, ENSG00000197943, ENSG00000198106, ENSG00000198211, ENSG00000198454, ENSG00000198618, ENSG00000198788, ENSG00000198857, ENSG00000198923, ENSG00000198948, ENSG00000199218, ENSG00000199691, ENSG00000199815, ENSG00000199927, ENSG00000199975, ENSG00000200084, ENSG00000200091, ENSG00000200304,
ENSG00000200488, ENSG00000200895, ENSG00000201078, ENSG00000201458, ENSG00000201510, ENSG00000201533, ENSG00000201581, ENSG00000201583, ENSG00000201628, ENSG00000201640, ENSG00000201912, ENSG00000202093, ENSG00000202249, ENSG00000202260, ENSG00000202344, ENSG00000202360, ENSG00000203307, ENSG00000203321, ENSG00000203363, ENSG00000203395, ENSG00000203414, ENSG00000203435, ENSG00000203441, ENSG00000203497, ENSG00000203546,
ENSG00000203648, ENSG00000203706, ENSG00000203709, ENSG00000203761, ENSG00000203804, ENSG00000204003, ENSG00000204055, ENSG00000204060, ENSG00000204121, ENSG00000204183, ENSG00000204188, ENSG00000204352, ENSG00000204365, ENSG00000204403, ENSG00000204422, ENSG00000204429, ENSG00000204528, ENSG00000204529, ENSG00000204584, ENSG00000204637, ENSG00000204670, ENSG00000204685, ENSG00000204709, ENSG00000204787, ENSG00000204791,
ENSG00000204860, ENSG00000204872, ENSG00000204894, ENSG00000205018, ENSG00000205056, ENSG00000205105, ENSG00000205312, ENSG00000205361, ENSG00000205414, ENSG00000205424, ENSG00000205433, ENSG00000205464, ENSG00000205488, ENSG00000205534, ENSG00000205579, ENSG00000205622, ENSG00000205625, ENSG00000205682, ENSG00000205716, ENSG00000205754, ENSG00000205794, ENSG00000205822, ENSG00000205971, ENSG00000206090, ENSG00000206120,
ENSG00000206144, ENSG00000206145, ENSG00000206417, ENSG00000206549, ENSG00000206828, ENSG00000206854, ENSG00000211676, ENSG00000211678, ENSG00000211808, ENSG00000211829, ENSG00000212127, ENSG00000212541, ENSG00000212978, ENSG00000213003, ENSG00000213016, ENSG00000213018, ENSG00000213025, ENSG00000213026, ENSG00000213028, ENSG00000213036, ENSG00000213060, ENSG00000213076, ENSG00000213087, ENSG00000213089, ENSG00000213126,
ENSG00000213131, ENSG00000213148, ENSG00000213160, ENSG00000213189, ENSG00000213197, ENSG00000213204, ENSG00000213205, ENSG00000213210, ENSG00000213212, ENSG00000213228, ENSG00000213232, ENSG00000213247, ENSG00000213277, ENSG00000213295, ENSG00000213297, ENSG00000213310, ENSG00000213386, ENSG00000213400, ENSG00000213406, ENSG00000213438, ENSG00000213443, ENSG00000213526, ENSG00000213530, ENSG00000213536, ENSG00000213539,
ENSG00000213543, ENSG00000213560, ENSG00000213561, ENSG00000213590, ENSG00000213594, ENSG00000213667, ENSG00000213673, ENSG00000213701, ENSG00000213704, ENSG00000213711, ENSG00000213721, ENSG00000213735, ENSG00000213761, ENSG00000213763, ENSG00000213772, ENSG00000213786, ENSG00000213839, ENSG00000213866, ENSG00000213871, ENSG00000213885, ENSG00000213888, ENSG00000213904, ENSG00000213946, ENSG00000213981, ENSG00000213987,
ENSG00000213997, ENSG00000213999, ENSG00000214018, ENSG00000214077, ENSG00000214089, ENSG00000214106, ENSG00000214111, ENSG00000214121, ENSG00000214125, ENSG00000214145, ENSG00000214161, ENSG00000214189, ENSG00000214210, ENSG00000214222, ENSG00000214264, ENSG00000214265, ENSG00000214283, ENSG00000214289, ENSG00000214301, ENSG00000214330, ENSG00000214347, ENSG00000214369, ENSG00000214425, ENSG00000214439, ENSG00000214465,
ENSG00000214533, ENSG00000214534, ENSG00000214546, ENSG00000214559, ENSG00000214593, ENSG00000214646, ENSG00000214657, ENSG00000214727, ENSG00000214759, ENSG00000214772, ENSG00000214796, ENSG00000214826, ENSG00000214832, ENSG00000214853, ENSG00000214869, ENSG00000214890, ENSG00000214900, ENSG00000214908, ENSG00000214999, ENSG00000215006, ENSG00000215023, ENSG00000215067, ENSG00000215086, ENSG00000215094, ENSG00000215105,
ENSG00000215110, ENSG00000215117, ENSG00000215146, ENSG00000215154, ENSG00000215156, ENSG00000215158, ENSG00000215165, ENSG00000215177, ENSG00000215237, ENSG00000215286, ENSG00000215296, ENSG00000215317, ENSG00000215367, ENSG00000215380, ENSG00000215409, ENSG00000215440, ENSG00000215447, ENSG00000215448, ENSG00000215452, ENSG00000215464, ENSG00000215483, ENSG00000215486, ENSG00000215492, ENSG00000215515, ENSG00000215562,
ENSG00000215734, ENSG00000215790, ENSG00000215811, ENSG00000215838, ENSG00000215864, ENSG00000215878, ENSG00000215900, ENSG00000215905, ENSG00000215909, ENSG00000216324, ENSG00000216331, ENSG00000216378, ENSG00000216519, ENSG00000216523, ENSG00000216560, ENSG00000216621, ENSG00000216624, ENSG00000216657, ENSG00000216721, ENSG00000216723, ENSG00000216753, ENSG00000216775, ENSG00000217041, ENSG00000217078, ENSG00000217094,
ENSG00000217159, ENSG00000217268, ENSG00000217372, ENSG00000217404, ENSG00000217488, ENSG00000217527, ENSG00000217566, ENSG00000217643, ENSG00000217718, ENSG00000217746, ENSG00000217783, ENSG00000217801, ENSG00000217825, ENSG00000217862, ENSG00000217897, ENSG00000218018, ENSG00000218027, ENSG00000218073, ENSG00000218173, ENSG00000218180, ENSG00000218198, ENSG00000218226, ENSG00000218261, ENSG00000218313, ENSG00000218483,
ENSG00000218537, ENSG00000218586, ENSG00000218596, ENSG00000218617, ENSG00000218672, ENSG00000218682, ENSG00000218730, ENSG00000218748, ENSG00000218749, ENSG00000218757, ENSG00000218890, ENSG00000218976, ENSG00000218996, ENSG00000219159, ENSG00000219163, ENSG00000219222, ENSG00000219284, ENSG00000219302, ENSG00000219314, ENSG00000219329, ENSG00000219375, ENSG00000219491, ENSG00000219529, ENSG00000219532, ENSG00000219682,
ENSG00000219702, ENSG00000219986, ENSG00000219992, ENSG00000219993, ENSG00000220154, ENSG00000220204, ENSG00000220240, ENSG00000220347, ENSG00000220377, ENSG00000220378, ENSG00000220412, ENSG00000220505, ENSG00000220734, ENSG00000220745, ENSG00000220804, ENSG00000220871, ENSG00000220913, ENSG00000220960, ENSG00000221031, ENSG00000221042, ENSG00000221406, ENSG00000221514, ENSG00000221562, ENSG00000221571, ENSG00000221857,
ENSG00000221990, ENSG00000222210, ENSG00000222343, ENSG00000222438, ENSG00000222439, ENSG00000222448, ENSG00000222449, ENSG00000222460, ENSG00000222693, ENSG00000223012, ENSG00000223039, ENSG00000223118, ENSG00000223282, ENSG00000223349, ENSG00000223353, ENSG00000223396, ENSG00000223398, ENSG00000223401, ENSG00000223428, ENSG00000223433, ENSG00000223436, ENSG00000223458, ENSG00000223473, ENSG00000223475, ENSG00000223478,
ENSG00000223485, ENSG00000223488, ENSG00000223495, ENSG00000223503, ENSG00000223508, ENSG00000223509, ENSG00000223546, ENSG00000223559, ENSG00000223562, ENSG00000223571, ENSG00000223589, ENSG00000223595, ENSG00000223612, ENSG00000223620, ENSG00000223635, ENSG00000223650, ENSG00000223653, ENSG00000223669, ENSG00000223714, ENSG00000223725, ENSG00000223734, ENSG00000223741, ENSG00000223745, ENSG00000223746, ENSG00000223749,
ENSG00000223768, ENSG00000223774, ENSG00000223782, ENSG00000223787, ENSG00000223791, ENSG00000223797, ENSG00000223799, ENSG00000223804, ENSG00000223813, ENSG00000223815, ENSG00000223825, ENSG00000223831, ENSG00000223841, ENSG00000223847, ENSG00000223866, ENSG00000223869, ENSG00000223884, ENSG00000223899, ENSG00000223908, ENSG00000223910, ENSG00000223935, ENSG00000223965, ENSG00000223984, ENSG00000223993, ENSG00000224027,
ENSG00000224032, ENSG00000224040, ENSG00000224043, ENSG00000224059, ENSG00000224063, ENSG00000224066, ENSG00000224078, ENSG00000224079, ENSG00000224080, ENSG00000224086, ENSG00000224092, ENSG00000224093, ENSG00000224110, ENSG00000224128, ENSG00000224149, ENSG00000224157, ENSG00000224162, ENSG00000224167, ENSG00000224172, ENSG00000224187, ENSG00000224207, ENSG00000224208, ENSG00000224220, ENSG00000224222, ENSG00000224224,
ENSG00000224260, ENSG00000224277, ENSG00000224302, ENSG00000224307, ENSG00000224311, ENSG00000224312, ENSG00000224318, ENSG00000224321, ENSG00000224322, ENSG00000224344, ENSG00000224358, ENSG00000224361, ENSG00000224366, ENSG00000224367, ENSG00000224407, ENSG00000224412, ENSG00000224415, ENSG00000224418, ENSG00000224425, ENSG00000224426, ENSG00000224436, ENSG00000224441, ENSG00000224466, ENSG00000224467, ENSG00000224476,
ENSG00000224479, ENSG00000224484, ENSG00000224486, ENSG00000224493, ENSG00000224497, ENSG00000224505, ENSG00000224535, ENSG00000224547, ENSG00000224555, ENSG00000224556, ENSG00000224563, ENSG00000224565, ENSG00000224579, ENSG00000224611, ENSG00000224614, ENSG00000224616, ENSG00000224620, ENSG00000224637, ENSG00000224647, ENSG00000224666, ENSG00000224669, ENSG00000224671, ENSG00000224680, ENSG00000224689, ENSG00000224700,
ENSG00000224711, ENSG00000224713, ENSG00000224727, ENSG00000224730, ENSG00000224758, ENSG00000224761, ENSG00000224786, ENSG00000224807, ENSG00000224851, ENSG00000224856, ENSG00000224861, ENSG00000224885, ENSG00000224886, ENSG00000224888, ENSG00000224896, ENSG00000224897, ENSG00000224906, ENSG00000224916, ENSG00000224936, ENSG00000224943, ENSG00000224968, ENSG00000224971, ENSG00000224988, ENSG00000225039, ENSG00000225046,
ENSG00000225063, ENSG00000225078, ENSG00000225098, ENSG00000225099, ENSG00000225112, ENSG00000225122, ENSG00000225138, ENSG00000225142, ENSG00000225165, ENSG00000225173, ENSG00000225185, ENSG00000225193, ENSG00000225194, ENSG00000225205, ENSG00000225216, ENSG00000225226, ENSG00000225234, ENSG00000225238, ENSG00000225253, ENSG00000225259, ENSG00000225264, ENSG00000225292, ENSG00000225293, ENSG00000225297, ENSG00000225302,
ENSG00000225329, ENSG00000225336, ENSG00000225365, ENSG00000225370, ENSG00000225386, ENSG00000225387, ENSG00000225398, ENSG00000225401, ENSG00000225402, ENSG00000225407, ENSG00000225413, ENSG00000225416, ENSG00000225422, ENSG00000225442, ENSG00000225446, ENSG00000225448, ENSG00000225480, ENSG00000225506, ENSG00000225507, ENSG00000225510, ENSG00000225511, ENSG00000225513, ENSG00000225580, ENSG00000225582, ENSG00000225585,
ENSG00000225632, ENSG00000225639, ENSG00000225640, ENSG00000225642, ENSG00000225650, ENSG00000225670, ENSG00000225671, ENSG00000225673, ENSG00000225675, ENSG00000225681, ENSG00000225689, ENSG00000225701, ENSG00000225715, ENSG00000225720, ENSG00000225727, ENSG00000225730, ENSG00000225741, ENSG00000225742, ENSG00000225745, ENSG00000225746, ENSG00000225760, ENSG00000225762, ENSG00000225770, ENSG00000225777, ENSG00000225779,
ENSG00000225806, ENSG00000225807, ENSG00000225808, ENSG00000225813, ENSG00000225832, ENSG00000225850, ENSG00000225857, ENSG00000225864, ENSG00000225880, ENSG00000225885, ENSG00000225905, ENSG00000225914, ENSG00000225918, ENSG00000225925, ENSG00000225928, ENSG00000225931, ENSG00000225935, ENSG00000225938, ENSG00000225947, ENSG00000225969, ENSG00000225975, ENSG00000225978, ENSG00000225979, ENSG00000225981, ENSG00000225992,
ENSG00000226025, ENSG00000226036, ENSG00000226040, ENSG00000226041, ENSG00000226043, ENSG00000226048, ENSG00000226054, ENSG00000226064, ENSG00000226067, ENSG00000226068, ENSG00000226074, ENSG00000226098, ENSG00000226117, ENSG00000226133, ENSG00000226149, ENSG00000226193, ENSG00000226200, ENSG00000226212, ENSG00000226213, ENSG00000226229, ENSG00000226233, ENSG00000226239, ENSG00000226240, ENSG00000226273, ENSG00000226314,
ENSG00000226329, ENSG00000226330, ENSG00000226355, ENSG00000226356, ENSG00000226386, ENSG00000226389, ENSG00000226390, ENSG00000226396, ENSG00000226419, ENSG00000226425, ENSG00000226435, ENSG00000226440, ENSG00000226441, ENSG00000226443, ENSG00000226445, ENSG00000226468, ENSG00000226472, ENSG00000226474, ENSG00000226478, ENSG00000226500, ENSG00000226507, ENSG00000226510, ENSG00000226515, ENSG00000226519, ENSG00000226520,
ENSG00000226522, ENSG00000226536, ENSG00000226553, ENSG00000226554, ENSG00000226558, ENSG00000226570, ENSG00000226577, ENSG00000226580, ENSG00000226604, ENSG00000226644, ENSG00000226652, ENSG00000226658, ENSG00000226659, ENSG00000226664, ENSG00000226668, ENSG00000226695, ENSG00000226747, ENSG00000226755, ENSG00000226756, ENSG00000226767, ENSG00000226773, ENSG00000226779, ENSG00000226783, ENSG00000226790, ENSG00000226803,
ENSG00000226804, ENSG00000226819, ENSG00000226822, ENSG00000226825, ENSG00000226840, ENSG00000226843, ENSG00000226853, ENSG00000226856, ENSG00000226859, ENSG00000226863, ENSG00000226864, ENSG00000226875, ENSG00000226886, ENSG00000226900, ENSG00000226905, ENSG00000226912, ENSG00000226942, ENSG00000226944, ENSG00000226945, ENSG00000226954, ENSG00000226962, ENSG00000226964, ENSG00000226965, ENSG00000226968, ENSG00000226986,
ENSG00000227002, ENSG00000227008, ENSG00000227014, ENSG00000227028, ENSG00000227036, ENSG00000227038, ENSG00000227068, ENSG00000227072, ENSG00000227078, ENSG00000227081, ENSG00000227110, ENSG00000227118, ENSG00000227141, ENSG00000227160, ENSG00000227163, ENSG00000227175, ENSG00000227177, ENSG00000227179, ENSG00000227195, ENSG00000227201, ENSG00000227203, ENSG00000227205, ENSG00000227227, ENSG00000227236, ENSG00000227243,
ENSG00000227245, ENSG00000227248, ENSG00000227262, ENSG00000227288, ENSG00000227295, ENSG00000227300, ENSG00000227304, ENSG00000227307, ENSG00000227313, ENSG00000227363, ENSG00000227379, ENSG00000227383, ENSG00000227397, ENSG00000227398, ENSG00000227406, ENSG00000227413, ENSG00000227432, ENSG00000227436, ENSG00000227438, ENSG00000227468, ENSG00000227482, ENSG00000227486, ENSG00000227487, ENSG00000227491, ENSG00000227492,
ENSG00000227508, ENSG00000227509, ENSG00000227513, ENSG00000227540, ENSG00000227543, ENSG00000227556, ENSG00000227573, ENSG00000227589, ENSG00000227632, ENSG00000227634, ENSG00000227671, ENSG00000227682, ENSG00000227702, ENSG00000227706, ENSG00000227710, ENSG00000227713, ENSG00000227722, ENSG00000227745, ENSG00000227755, ENSG00000227758, ENSG00000227765, ENSG00000227766, ENSG00000227773, ENSG00000227775, ENSG00000227776,
ENSG00000227790, ENSG00000227799, ENSG00000227803, ENSG00000227813, ENSG00000227817, ENSG00000227835, ENSG00000227836, ENSG00000227838, ENSG00000227854, ENSG00000227857, ENSG00000227862, ENSG00000227864, ENSG00000227907, ENSG00000227910, ENSG00000227919, ENSG00000227925, ENSG00000227934, ENSG00000227938, ENSG00000227945, ENSG00000227946, ENSG00000227953, ENSG00000227959, ENSG00000227971, ENSG00000228007, ENSG00000228015,
ENSG00000228019, ENSG00000228027, ENSG00000228036, ENSG00000228043, ENSG00000228044, ENSG00000228055, ENSG00000228065, ENSG00000228081, ENSG00000228098, ENSG00000228111, ENSG00000228141, ENSG00000228143, ENSG00000228144, ENSG00000228146, ENSG00000228154, ENSG00000228158, ENSG00000228159, ENSG00000228161, ENSG00000228169, ENSG00000228175, ENSG00000228201, ENSG00000228225, ENSG00000228232, ENSG00000228236, ENSG00000228238,
ENSG00000228242, ENSG00000228247, ENSG00000228261, ENSG00000228262, ENSG00000228265, ENSG00000228274, ENSG00000228288, ENSG00000228289, ENSG00000228291, ENSG00000228293, ENSG00000228322, ENSG00000228323, ENSG00000228327, ENSG00000228328, ENSG00000228340, ENSG00000228347, ENSG00000228350, ENSG00000228393, ENSG00000228404, ENSG00000228415, ENSG00000228420, ENSG00000228430, ENSG00000228432, ENSG00000228437, ENSG00000228450,
ENSG00000228453, ENSG00000228459, ENSG00000228477, ENSG00000228481, ENSG00000228485, ENSG00000228506, ENSG00000228507, ENSG00000228512, ENSG00000228532, ENSG00000228536, ENSG00000228585, ENSG00000228589, ENSG00000228590, ENSG00000228616, ENSG00000228620, ENSG00000228624, ENSG00000228626, ENSG00000228638, ENSG00000228643, ENSG00000228667, ENSG00000228681, ENSG00000228683, ENSG00000228687, ENSG00000228700, ENSG00000228702,
ENSG00000228703, ENSG00000228709, ENSG00000228721, ENSG00000228737, ENSG00000228750, ENSG00000228757, ENSG00000228782, ENSG00000228790, ENSG00000228791, ENSG00000228801, ENSG00000228807, ENSG00000228814, ENSG00000228816, ENSG00000228823, ENSG00000228835, ENSG00000228837, ENSG00000228839, ENSG00000228847, ENSG00000228848, ENSG00000228903, ENSG00000228917, ENSG00000228918, ENSG00000228928, ENSG00000228933, ENSG00000228938,
ENSG00000228943, ENSG00000228953, ENSG00000228956, ENSG00000228976, ENSG00000228999, ENSG00000229016, ENSG00000229017, ENSG00000229020, ENSG00000229036, ENSG00000229046, ENSG00000229048, ENSG00000229052, ENSG00000229068, ENSG00000229086, ENSG00000229093, ENSG00000229097, ENSG00000229107, ENSG00000229122, ENSG00000229140, ENSG00000229143, ENSG00000229152, ENSG00000229155, ENSG00000229167, ENSG00000229204, ENSG00000229212,
ENSG00000229213, ENSG00000229228, ENSG00000229249, ENSG00000229259, ENSG00000229273, ENSG00000229276, ENSG00000229282, ENSG00000229288, ENSG00000229289, ENSG00000229291, ENSG00000229299, ENSG00000229324, ENSG00000229331, ENSG00000229332, ENSG00000229334, ENSG00000229338, ENSG00000229345, ENSG00000229365, ENSG00000229386, ENSG00000229388, ENSG00000229389, ENSG00000229390, ENSG00000229399, ENSG00000229400, ENSG00000229401,
ENSG00000229407, ENSG00000229421, ENSG00000229436, ENSG00000229440, ENSG00000229447, ENSG00000229462, ENSG00000229473, ENSG00000229486, ENSG00000229497, ENSG00000229498, ENSG00000229520, ENSG00000229539, ENSG00000229559, ENSG00000229582, ENSG00000229585, ENSG00000229590, ENSG00000229598, ENSG00000229599, ENSG00000229609, ENSG00000229625, ENSG00000229626, ENSG00000229647, ENSG00000229652, ENSG00000229666, ENSG00000229668,
ENSG00000229671, ENSG00000229672, ENSG00000229694, ENSG00000229703, ENSG00000229704, ENSG00000229715, ENSG00000229723, ENSG00000229738, ENSG00000229744, ENSG00000229749, ENSG00000229751, ENSG00000229766, ENSG00000229782, ENSG00000229792, ENSG00000229815, ENSG00000229831, ENSG00000229836, ENSG00000229840, ENSG00000229862, ENSG00000229921, ENSG00000229922, ENSG00000229927, ENSG00000229931, ENSG00000229938, ENSG00000229944,
ENSG00000229947, ENSG00000229970, ENSG00000229982, ENSG00000229988, ENSG00000229989, ENSG00000229999, ENSG00000230021, ENSG00000230022, ENSG00000230024, ENSG00000230039, ENSG00000230046, ENSG00000230051, ENSG00000230061, ENSG00000230067, ENSG00000230084, ENSG00000230091, ENSG00000230092, ENSG00000230098, ENSG00000230104, ENSG00000230105, ENSG00000230118, ENSG00000230121, ENSG00000230122, ENSG00000230124, ENSG00000230138,
ENSG00000230140, ENSG00000230146, ENSG00000230155, ENSG00000230157, ENSG00000230165, ENSG00000230182, ENSG00000230183, ENSG00000230184, ENSG00000230185, ENSG00000230192, ENSG00000230198, ENSG00000230201, ENSG00000230216, ENSG00000230237, ENSG00000230244, ENSG00000230267, ENSG00000230273, ENSG00000230287, ENSG00000230290, ENSG00000230306, ENSG00000230309, ENSG00000230310, ENSG00000230313, ENSG00000230322, ENSG00000230337,
ENSG00000230372, ENSG00000230385, ENSG00000230400, ENSG00000230415, ENSG00000230418, ENSG00000230428, ENSG00000230434, ENSG00000230438, ENSG00000230457, ENSG00000230477, ENSG00000230478, ENSG00000230482, ENSG00000230485, ENSG00000230500, ENSG00000230515, ENSG00000230521, ENSG00000230526, ENSG00000230530, ENSG00000230546, ENSG00000230555, ENSG00000230562, ENSG00000230570, ENSG00000230585, ENSG00000230593, ENSG00000230595

Factor: SMARCA4 (SWI/SNF related BAF chromatin remodeling complex subunit ATPase 4)
